MEIS1 (Meis homeobox 1)
Homo sapiens, ChEA3 tissue library, osteoblast

Content: genes co-expressed with the factor in samples of this tissue

Co-expressed genes (299):
F10, RP11-78F17.3, TCIM, OLFM4, TBX4, FOXF1, TBX5, TWIST2, ALDH1A1, SIM1, FOXF2, CFAP126, CHRM2, MASP1, SOD3, ACVRL1, ZNF519P3, MAB21L1, S1PR3, EPHB6, SOCS1, RAB3D, RIPOR3, SALL1, AC114755.3,
RASL11A, EIF4BP2, IRAK3, ISL2, ADH1B, CLIC6, OSR2, SNX19P2, CYP7B1, BRINP2, PLEKHA6, ADCY3, PGM5, HLA-H, CRABP1, LINC02572, FBLN2, ADAM33, SFRP1, BHLHE22, DAB1, CTD-2545G14.7, ECE1, GRK5, SYPL2,
SHC3, TBX3, OTULINL, PDZK1IP1, SHOX2, TRANK1, ADM, C3, CPXM2, TTTY25P, APCDD1, GLDN, PTK2B, CNNM1, ADH1A, SOD2, CYP19A1, PCDH8, CD79B, WNT2, SAA2-SAA4, CHRDL1, HCG4P11, CIMAP1B, SLC39A8,
APOD, RASL12, PRIMA1, COL7A1, HOXD12, TNFSF13B, STOM, SERINC2, CLDN23, DKK1, CLDN7, JAK3, OAF, AC018738.2, TNFAIP2, SLC10A6, NYNRIN, GJD3, PRSS59P, STAT5B, PSG9, LMTK3, LYPD3, EDNRB, ANO4,
GPRC5B, IRS2, ACKR4, SECTM1, SNCAIP, OR7E4P, REXO1L2P, SAA2, RP3-509I19.1, PISD, ADGRD1, HOXC13, TDRD10, FBLN1, RARRES1, CEBPB, C1RL, POM121L7P, YPEL4, CEBPD, RGL3, PRKG2, STRA6, CLU, PGM5P4,
RASL11B, FAM167B, HSD11B1, IRX1, CP, C1QTNF1, GLUL, TLE1, POU2AF3, EIF4A2P3, RP11-44N12.4, C1R, SHOX, LGALS9, HPSE2, CD1D, EEPD1, MBL1P, RP1-4G17.5, DPT, RPL3P2, PKD1L2, ROM1, MTATP6P13, ARID3A,
XXBAC-BPG246D15.9, UNC93B2, CLUHP1, CTD-2230M5.3, DEFB129, KRTAP13-6P, MED15P4, NDUFA5P8, RP11-715L17.1, RPL7AP12, TIMM17BP1, TRIM51DP, SLC26A6, TNFSF14, SORBS1, POR, RP11-589F5.4, MYLKP1, RP11-15E1.6, EHD3, IL15RA, TMT1A, OR7D4, GPR153, LY75-CD302,
KRT38, TERT, POM121L9P, ALDH3B1, SERPINH1P1, CYP24A1, GGTLC2, PIK3R1, CAPN3, MAGEC2, OR13C2, CDC20P1, RP11-111F16.2, SERPING1, CTA-351J1.1, BATF2, RBMS1P1, ATXN7L2, MBL3P, KCNIP2, CD7, RGCC, ZFP36, DAPK2, GLRXP3,
S1PR2, ISL1, TYMP, CSF1, POM121L3P, PRR5, FRAS1, OSR1, RP11-396M11.1, ADGRA2, RP13-88F20.1, TCIRG1, CHKB-CPT1B, SHROOM3, LDB1, PITX1, OSBPL5, C1S, ZBTB16, MARCHF10, SULT1C2, CD248, EEF1A1P10, MAP3K12, GRIA1,
KRT8P48, KCNJ8, ADRA1B, POM121L1P, TRABD2A, HOXD13, ASTN1, TBKBP1, RARRES2, CBX7, COL16A1, AGTRAP, RBPMS, OBSL1, BMP4, IRF2BPL, PCDH8P1, OR10Q1, TMOD1, C22orf15, AC011295.1, SAA1, ELF3, DENND2D, CFB,
TMEM140, IRX2-DT, ATP6V0CP3, GRAMD1A, TNFSF12, CFD, LRP1B, C10orf105, CDC42EP4, RP11-104C4.4, SLC40A1, GRTP1, RPL36A-HNRNPH2, CASP1, RPL19P20, AVIL, RP11-54F2.1, TWIST1, NDN, PRRT1, MGAT1, AC069368.3, STEAP2, CSF3, XPC,
PDK4, MAOA, CPT1C, WEE1, LLFOS-48D6.2, ZNF703, PSG10P, ZNF536, UNC93B1, CH17-478G19.2, SIRPAP1, ARAP1, RP11-461G12.2, UNC93B5, HCG4P7, ITPKC, CYP27A1, KANK1, PTCH1, ARHGEF25, PTPRU, HOXC11, NYAP1, FYB1
